Organism: Homo sapiens
Source: Harmonizome dataset HPO Gene-Disease Associations
Set type: phenotype
Association: gene-phenotype associations by mapping disease genes to disease phenotypes
Measurement: association by data aggregation

Genes (125):
ABCC9, ACSL4, ACTB, ADAMTS10, AGGF1, AMER1, AMMECR1, ANK1, ANKS6, ARVCF, ARX, BAZ1B, BCOR, BRCA2, BRIP1, CD96, CHD7, CHRM3, CLIP2, COL18A1, COMT, CREBBP, CTCF, DHCR24, DHCR7,
DPM1, DTNA, ECE1, ELN, EOGT, ERCC4, ESCO2, FANCA, FANCB, FANCC, FANCD2, FANCE, FANCF, FANCG, FANCI, FANCL, FANCM, FBN1, FBN2, FGFR3, FLNA, FOXC1, FOXC2, FOXF1, FTO,
G6PC3, GABRD, GATA4, GATA6, GJA1, GLI3, GP1BB, GPC3, GTF2I, GTF2IRD1, HIRA, HOXD13, HPGD, IGBP1, KAT6B, KCNAB2, KCNE5, KCNJ8, LIMK1, LMNA, MEGF8, MKKS, MKS1, MRPS16, MYCN,
MYH11, MYH7, NFIX, NKX2-5, NOTCH2, NPHP3, NSD1, PALB2, PCNT, PEX1, PHGDH, PIGN, PIGT, POLR1C, POLR1D, PORCN, PRDM16, PTPN11, RAB23, RAD51C, RBP4, RFC2, SALL1, SEMA3E, SHANK3,
SKI, SLX4, SMAD3, SMAD4, SOX2, STRA6, TBL2, TBX1, TBX2, TBX4, TBX5, TCOF1, TFAP2B, TGFBR1, TGFBR2, THOC6, TMCO1, TP63, TSFM, UFD1, UMPS, WT1, ZEB2, ZIC3, ZMPSTE24

Set: patent ductus arteriosus
OMIM mapping confirmed by DO. [SN]. (Human Disease Ontology, DOID_13832)
Link: http://compbio.charite.de/hpoweb/showterm?id=HP:0001643
